Organism: Homo sapiens
Source: ChEA3 tissue library, all tissues
Content: genes co-expressed with the factor in samples of this tissue

Co-expressed genes (300):
ZBTB8B, SAG, CA5A, PCDHB1, ZNF793, HNRNPA1P54, ZBTB8A, ZNF26, TSLIG3C, TCF23, ZNF891, C2orf92, RP11-307A17.2, RSKR, MORN3, C4orf36, CCDC122, CTD-2521M24.4, ZNF506, CYSLTR1, METTL2B, TMEM213, TRIM73, SLC35E3, SLC25A16,
C2orf81, RP11-617J18.1, OPRD1, ZNF556, AP4S1, PCDHA4, ZNF70, CATSPERG, PKD1L2, HYKK, RP11-111M22.2, RPS6KA5, HCAR1, TCEANC2, MCF2L2, RP5-1000K24.2, PDZD7, ACBD7, DMC1, ZBTB25, PDE6A, USHBP1, OR7D2, WTIP, KB-1980E6.2,
AC156455.2, GTF2H5, FAM221A, RP11-229P13.2, PGBD4, TRIM72, NPFFR1, SHISA9, BTBD7P1, OLA1P3, ZNF347, C15orf40, XPNPEP3, CMB9-22P13.1, MGAT4C, TOGARAM2, KIAA1210, MPV17L, ZNF8, SLC9A4, CNR2, MPLKIP, YWHAQP5, RILPL1, RP11-153M7.3,
ALG14, ZNF382, CEP43, ASB3, RP11-286N22.8, SUZ12P1, CRPPA, ADAMTSL3, CHST12, RP11-15G8.1, PPP5D1P, RP11-586D19.1, ZNF713, HERC2P5, SCAND2P, AC110926.4, CYB5R5, SHOX, ZNF557, ASPA, PRSS27, SH2D3A, C5AR2, SLC29A4, SPATA6L,
NUGGC, ORC4, AC016712.1, KCNG4, CEP41, MOGAT3, FOXL2NB, GEMIN6, HERC2P8, AC073065.3, CCNB3P1, DDX50P1, ZNF716, ZNF785, ZNF383, FBXO48, ZBTB20, GPALPP1, ZNF283, MANSC1, DISP2, AFMID, ZNF674, CRX, TMEM266,
ZNF688, SPRYD4, STPG1, USP8, KLHL33, CACNA1A, SENP7, LRRC57, LRCH3, RNFT2, HINFP, AP006285.1, AP006285.2, MTHFD2P1, INTU, CDKL5, RPLP0P2, F2RL3, CFAP69, GNRHR2, HELB, KPNA5, RP1-34L19.1, XKR4, NMNAT1,
PCDHA9, ZNF99, ZNF273, ZNF431, ZNF445, CTC-281F24.3, TAF8, HTN1, ZNF554, RPP14, GABPB2, BCAS4, ZNF37BP, ZKSCAN3, PEX26, C12orf60, MARCKSL1P2, EFCAB11, RAD51D, P2RX5-TAX1BP3, ODF2L, CATSPERB, ZNF665, XKR9, GPLD1,
TMEM68, ZNF264, CFAP74, CCDC30, NCMAP, FAM124A, TMEM212, MARVELD2, WDPCP, SLITRK4, PAAF1, YIPF4, ZFP14, KIR3DX1, GTF2IRD2, KCNE4, KCNMB1, MIXL1, PIAS2, CLN5, SPATA17, IZUMO2, FAAP24, CSPG4P12, EGFL8,
FRK, L2HGDH, MYO3B, SFI1, OPHN1, FUT2, TMPRSS11BNL, CFAP92, ZNG1E, CMC2, SLC25A45, POU5F2, TMEM192, TSPAN10, ZNF169, POLN, TERB1, MS4A10, APOOL, BNIP3P28, MTFMT, DMAC2L, GSTO2, ZC3H8, CIBAR1P2,
SPATA4, TAS2R4, PSPN, RP11-44D5.1, ADGRD2, SLC36A2, AC000367.1, ZNF100, CFAP97D1, LHFPL5, CLN3, RNF115, RIPPLY3, RPAP2, C2CD3, EYS, Z97634.3, SLC19A4P, NIFKP4, TLCD2, PLEKHD1, TCAF2, C1orf167, RHD, MARVELD3,
ZNF835, GPR82, LRTM1, CEACAM22P, GRAMD4P3, ZNF568, VWA5B1, ZNF774, ANKS4B, PDE4C, CTD-2245F17.3, AP1M1, CHST6, TTC7B, SLC26A8, METTL21A, CROCCP3, RP11-58E21.1, ATP1A4, ACOT11, MIPOL1, RP11-455G16.1, ZNF843, CA5B, HRH4,
MTND4P30, RP11-1016B18.1, OPA3, ZNF791, CYP20A1, CRYBB2P1, OLA1P2, RP11-10O17.1, WHAMMP3, UBXN2A, DRC8, SFXN2, LINC02210, RDH13, KCTD19, CCL16, AL353898.1, NEK8, AL354828.2, SBF2, TCTN1, RP11-44F14.1, GOSR1, TMC7, CHST5

Transcription factor: ZNF527 (zinc finger protein 527)
